FLRT3 (Homo sapiens): relations recorded in MSigDB transcription factor motif sets

FLRT3 has its expression controlled by ATF2; ATF3; ATP12A; E4F1; FOXA1; FOXF2; FOXJ1; FOXL1; FOXO4; GATA1; HOXA9; LEF1; MEF2A; MEIS1; MYOD1; NF1; NR3C1; ONECUT1; PCBP1; PITX2; POU1F1; POU2F1; POU3F1; POU3F2; REPIN1.
FLRT3 has its expression controlled by SOX9; STAT5A; STAT6; VSX1; YY1; ZNF384.